Organism: Xenopus laevis
Source: Alliance of Genome Resources disease annotations
Evidence codes: IEA electronic annotation

Associated genes (2):
- scyl2.L (SCY1 like pseudokinase 2 L homeolog): implicated via orthology, IEA based on SCYL2 (Hsa)
- scyl2.S (SCY1 like pseudokinase 2 S homeolog): implicated via orthology, IEA based on SCYL2 (Hsa)

Disease: arthrogryposis multiplex congenita-4
An arthrogryposis multiplex congenita that has material basis in homozygous mutation in the SCYL2 gene on chromosome 12q23.
Identifier: DOID:0080980
Synonyms: AMC4; AMCNACC; neurogenic arthrogryposis multiplex congenita 4 with agenesis of the corpus callosum; neurogenic arthrogryposis multiplex congenita with agenesis of the corpus callosum; SCYL2-RELATED DISORDER; Zain syndrome
Parent terms: is a arthrogryposis multiplex congenita
